# hsa-miR-3679-5p

Organism: Homo sapiens
Source: Harmonizome dataset TargetScan Predicted Nonconserved microRNA Targets
Set type: microRNA
Association: target gene-microRNA associations predicted using nonconserved miRNA seed sequences
Measurement: association by computational motif search

Genes (296):
TSPYL1, CD5L, PSMA5, PCDH18, DHRS2, MRRF, PARP14, B3GLCT, CTSK, IGLL5, TOR1B, MPZL1, ABCG2, CNPY2, DLGAP2, SANBR, CFAP300, MIS18BP1, CHTOP, AMY2B, CGREF1, AHR, CA8, DISC1, SH3RF2,
RPS6KA5, MYO16, C6orf120, MACC1, NPL, SYTL2, ODAPH, ABCA9, AMBN, CRCP, PEX12, NUSAP1, AKAP3, STAM, IFITM2, HTR2C, LUZP2, IKZF1, EXOC6, KCTD1, EIF2A, IL6ST, KDM6A, RABL3, MTMR8,
IFITM3, AK3, TLR6, ZCCHC7, CUL5, FGF14, DENND2D, ZNF280D, ALDH8A1, HTR5A, ENPEP, CACNB4, FXYD6, KIAA1328, HEPH, TMPRSS4, MRC1, SCGB1C1, SOS2, FGF13, FAABTP, CLXN, ERP27, ERP29, VOPP1,
RAB14, DCAF10, ZNF623, MAP3K2, CATSPERT, LRRIQ1, TRAF3IP2, TMEM33, SLC31A2, ADGRL1, ADAM12, DLX2, ODR4, ADAM10, ITGB8, ZNF547, NCMAP, RNF123, KCNIP2, ZNF384, SORL1, RBM43, SYNCRIP, TMT1B, CARD8,
LOC100506422, PITPNB, EHF, CXCR5, FXYD4, IQCB1, TSEN2, MAP4, PAPPA2, TMEM253, CNTLN, AFAP1, KRR1, HTATIP2, OAS3, ANKRD28, KRT40, ABTB3, SIAH3, CPN2, SAT2, ADRB3, EDNRA, PTGR3, TMCC1,
AFF3, PAX3, OR12D3, ATP10D, HTRA4, FMOD, GGNBP2, GCNT4, YIPF5, SULT2A1, TMCC2, ASPRV1, FAM161B, FOXRED2, ZNF586, SEMA5A, ZNF174, PPP1R1B, NUFIP1, RGS6, TEAD1, CD3D, MMRN1, NAIP, TRPA1,
STX18, CCDC92, ALDH3B1, UROD, MED23, ZNF549, IFT57, XPNPEP1, PATE2, KIAA0319L, SYBU, PKDCC, ZNF626, VNN1, ADAMTS6, THRB, CRTAP, STK4, DSTN, CEP170, NAAA, MCL1, NHLRC3, CNST, P2RY13,
NUDCD1, VCF2, LIN28A, DCAF12L2, AGO4, SLC2A14, B3GAT1, PRR23A, SEM1, ENDOU, PLB1, POLR3E, PHF8, AMN1, SLC12A2, GPR82, RTL8B, SSX1, CXorf38, ZNF627, GCFC2, MAGT1, TM4SF19, ASTN2, TAP2,
AIRIM, ATP2B1, PELI1, TBC1D23, PSG11, UQCRQ, ZNF596, TDP1, CCL17, FOXJ2, ZDHHC23, TBC1D4, CDC42SE1, SLC35C1, SEL1L, FBXO9, PNN, ARHGAP29, TINF2, DCAF17, MAP2K3, FGF23, ZNF532, NIPAL1, SLC35E2A,
TNFSF13B, CCL11, HPSE2, KCNK13, ARF4, EPB41L5, FAM114A2, FOXN2, LOX, DNAI4, RAB27B, KHDC4, PERP, BDH2, ZBTB8A, TRIM10, SERPINE3, WDR41, MAOB, LOC100507462, COL15A1, USP37, CIP2A, KRTAP9-8, HEY2,
ALDH2, SLC2A3, NCAM2, CD2AP, METTL9, BMPR2, SLC24A2, CTDSPL2, KRTAP9-2, HLA-DPA1, PDHB, RFT1, RAB2B, ZC3H12B, KDM5D, TMTC4, SMARCD1, NAT2, RBBP7, HMMR, KRTAP9-4, NISCH, GNG2, NPNT, ZSCAN20,
TSG101, GLUD1, HSD17B13, ATF5, BCAM, CRY2, CMC4, EPHA6, ZC3H12C, CNTD1, RMND5A, EIF4A2, SDC3, COL4A3, TUSC3, DET1, AIMP1, CCNG2, VPS26A, TM4SF18, RBIS

Link: http://www.targetscan.org/cgi-bin/targetscan/vert_70/targetscan.cgi?mirg=hsa-miR-3679-5p
